GO term: mitochondrial threonyl-tRNA aminoacylation
Species: Saccharomyces cerevisiae S288C
Database: Gene Ontology annotations
Description: The process of coupling threonine to threonyl-tRNA in a mitochondrion, catalyzed by threonyl-tRNA synthetase. In tRNA aminoacylation, the amino acid is first activated by linkage to AMP and then transferred to either the 2'- or the 3'-hydroxyl group of the 3'-adenosine residue of the tRNA.
Identifier: GO:0070159
Parent terms: is a threonyl-tRNA aminoacylation; is a tRNA aminoacylation for mitochondrial protein translation
Aspect: biological process
Evidence codes: IBA biological aspect of ancestor; IDA direct assay

Genes annotated directly (1):
- MST1 (threonine--tRNA ligase MST1): involved in, IDA PMID:21321019; IBA
